RNA-templated DNA biosynthetic process
Homo sapiens, Harmonizome dataset GO Biological Process Annotations 2025

Link: http://amigo.geneontology.org/amigo/term/GO:0006278
Set type: biological process
Association: gene-biological process associations from curated gene annotations
Measurement: association by literature curation

Genes (22):
- ACD (ACD shelterin complex subunit and telomerase recruitment factor)
- CNOT12 (CCR4-NOT transcription complex subunit 12)
- DKC1 (dyskerin pseudouridine synthase 1)
- GAR1 (GAR1 ribonucleoprotein)
- HMBOX1 (homeobox containing 1)
- HSP90AA1 (heat shock protein 90 alpha family class A member 1)
- HSP90AB1 (heat shock protein 90 alpha family class B member 1)
- MRE11 (MRE11 double strand break repair nuclease)
- NHP2 (NHP2 ribonucleoprotein)
- NOP10 (NOP10 ribonucleoprotein)
- PIF1 (PIF1 5'-to-3' DNA helicase)
- PINX1 (PIN2 (TERF1) interacting telomerase inhibitor 1)
- POLR1A (RNA polymerase I subunit A)
- POT1 (protection of telomeres 1)
- PTGES3 (prostaglandin E synthase 3)
- RAD50 (RAD50 double strand break repair protein)
- SLC19A1 (solute carrier family 19 member 1)
- TERF1 (telomeric repeat binding factor 1)
- TERF2IP (TERF2 interacting protein)
- TERT (telomerase reverse transcriptase)
- WRAP53 (WD repeat containing antisense to TP53)
- XRCC5 (X-ray repair cross complementing 5)
